SCYL3 (SCY1 like pseudokinase 3)
Homo sapiens, KEA3, STRING library

Content: functional partners from STRING

Associated proteins (229):
ARCN1, GCC2, GOLGA6L2, NPEPL1, CDC7, LCN8, PLK2, PSMD5, RBM5, RGPD5, FARS2, FIRRM, GTF2A1, MAP1A, TBPL1, SPAG17, TRNT1, AIMP1, XKR8, SCYL1, ERN1, CSNK2A3, GORAB, PRKN, RGPD6,
TRMT1L, MAP1S, ISG20, CTR9, NAP1L4, YEATS2, TCIRG1, APLP1, RELA, TNNT1, AP1B1, TBC1D31, MTSS2, CSNK2A1, IDE, RAF1, LHX8, STOML3, TRIB3, SEC24B, MSN, PDE1A, TMEM163, FTCD, GBF1,
YKT6, CRBN, RBM17, EEF1A2, ASF1A, RGPD2, ATP6V0A1, USP28, SELL, NME7, ZC3HAV1, MOK, MYBL1, CNOT2, GXYLT1, SYNRG, SPAG11B, NCOA5, EYA3, NCS1, SUPT5H, IRX5, INTS4, EZR, HASPIN,
GSPT1, KRT7, SEC24C, ACAA2, PAICS, SPATS2, ARFGAP2, ERN2, CSNK1D, DMAP1, MARK2, ATP6V0A2, CCDC47, CEP120, CDK11B, TMEM53, LRRK2, NAP1L6P, DNAJC7, TOP2A, PUM1, RGPD4, XPO1, MARS2, GTF2F1,
MRI1, RAP1B, RDX, TNPO3, RHBDL3, MUS81, RANBP2, XPO7, TBC1D2, TET3, LIMD2, GBP4, ARFGAP1, ARFRP1, PIKFYVE, REXO2, IRX1, AP4B1, PBRM1, ATP1B4, HDAC11, COPB2, NUTF2, BTAF1, NUP98,
CCNK, POLR3A, NAT1, ABI3, TTK, APLP2, XAB2, RGPD1, FBXO7, CHSY3, HUS1, SUGP1, PDE1C, EXOSC5, ATP6V0D1, NAP1L3, EEF1A1, SPG11, ECI2, PLK4, RANBP17, SAR1A, KIFAP3, SEC24D, NAP1L5,
CHCHD1, RAB3GAP1, COPA, RGPD3, XPO6, APEX2, AP2B1, CTDP1, ASF1B, CSNK2A2, TUBGCP4, RNASEL, SEC24A, ADAMTS8, PLPBP, GABARAPL1, CD44, MED25, HBS1L, XPOT, TRAPPC6A, CILK1, LRRC8A, ATP6V0A4, DNASE2B,
TOE1, ATP6V0D2, ARHGEF16, GRAP, SNAPC1, CNOT1, UBE2E2, SCYL2, MAP1B, NTRK1, RANGAP1, NAT2, ROS1, TET2, PIK3R4, MAK, NAP1L2, TRIM54, PLK1, MARS1, TBCK, TPM3, RGPD8, RPA1, TET1,
PLK5, SLC2A8, UBR1, RAB25, PNPLA3, MRPS33, MZT2B, XK, ERCC5, POLR2F, APP, RBM25, NAP1L1, KLLN, RAN, RANBP1, PI4KB, GOPC, EPB41, RTF1, SPAST, REL, TRAPPC6B, LAMB2, ZNF655,
XPO5, TXN2, DNASE2, YARS1
